Organism: Homo sapiens
Source: Probes & Drugs

Targets (12):
- TP53 (tumor protein p53): biochemical pActivity 4.9
- CYP2C9 (cytochrome P450 family 2 subfamily C member 9): biochemical pActivity 4.4
- TSHR (thyroid stimulating hormone receptor): biochemical pActivity 5.7
- MAPK1 (mitogen-activated protein kinase 1): biochemical pActivity 4.4
- KMT2A (lysine methyltransferase 2A): biochemical pActivity 4.5
- CYP3A4 (cytochrome P450 family 3 subfamily A member 4): biochemical pActivity 4.9
- CYP1A2 (cytochrome P450 family 1 subfamily A member 2): biochemical pActivity 4.6
- LEF: biochemical pActivity 4.5
- ALOX15 (arachidonate 15-lipoxygenase): biochemical pActivity 4.7
- CYP2D6 (cytochrome P450 family 2 subfamily D member 6 (gene/pseudogene)): biochemical pActivity 5.0
- MEN1 (menin 1): biochemical pActivity 4.5
- RORC (RAR related orphan receptor C): biochemical pActivity 4.45

Compound: PD132249
